# alpha7

Organism: Homo sapiens
Source: Harmonizome dataset GeneRIF Biological Term Annotations
Set type: biological term
Association: gene-biological term associations from literature-supported statements describing functions of genes
Measurement: association by literature curation

Genes (37):
APP, CAV1, CHRFAM7A, CHRM1, CHRNA3, CHRNA4, CHRNA5, CHRNA7, CHRNB2, CHRNB4, EGFR, HTR3A, ITGA2, ITGA7, KPNA1, KPNA2, KPNA6, LAMA1, LYNX1, MAPK1, MAPK3, MTOR, NEWENTRY, NRG1, PIK3CA,
PSMA4, PSMA7, PSMD4, PTPN1, RIC3, ROCK1, SLURP1, SRC, TFAP2A, TNC, VPS4A, VTA1
